Organism: Xenopus tropicalis
Source: Gene Ontology annotations
Aspect: cellular component
Evidence codes: IBA biological aspect of ancestor

Genes annotated directly (3):
- nrxn1 (neurexin 1): part of, IBA
- nrxn2 (neurexin 2): part of, IBA
- nrxn3 (neurexin 3): part of, IBA

GO term: trans-synaptic protein complex
A protein complex that spans the synaptic cleft and has parts in both the pre- and post-synaptic membranes.
Identifier: GO:0098820
Parent terms: is a protein-containing complex
